Organism: Homo sapiens
Source: Probes & Drugs

Targets (4):
- TGR: biochemical pActivity 5.05
- MEN1 (menin 1): biochemical pActivity 4.6
- KMT2A (lysine methyltransferase 2A): biochemical pActivity 4.6
- AMPC: biochemical pActivity 4.0

Compound: PD232303
